Organism: Sus scrofa
Source: Gene Ontology annotations
Aspect: cellular component
Evidence codes: IEA electronic annotation; ISS sequence or structural similarity

Genes annotated directly (3):
- PNLIPRP2 (pancreatic lipase related protein 2): located in, ISS; IEA
- ANXA4 (annexin A4): located in, IEA; ISS
- DMBT1 (deleted in malignant brain tumors 1): located in, ISS

Genes annotated directly: located in, IEA (6):
- SCAMP1 (secretory carrier membrane protein 1)
- SLC30A2 (solute carrier family 30 member 2)
- STXBP2 (syntaxin binding protein 2)
- SYCN (syncollin)
- TMED10 (transmembrane p24 trafficking protein 10)
- VAMP8 (vesicle associated membrane protein 8)

GO term: zymogen granule membrane
The lipid bilayer surrounding a zymogen granule.
Identifier: GO:0042589
Parent terms: is a secretory granule membrane; part of zymogen granule
